positive regulation of cysteine-type endopeptidase activity involved in apoptotic process
Homo sapiens, miEAA, miRPathDB GO Biological process mature

microRNAs (15):
hsa-miR-3617-5p, hsa-miR-146a-5p, hsa-miR-22-3p, hsa-miR-21-5p, hsa-miR-34a-5p, hsa-miR-29a-3p, hsa-miR-214-3p, hsa-miR-133b, hsa-miR-18a-5p, hsa-miR-641, hsa-miR-323a-3p, hsa-miR-200c-3p, hsa-miR-125b-5p, hsa-miR-200a-3p, hsa-miR-106a-5p
